Organism: Saccharomyces cerevisiae S288C
Source: Saccharomyces Genome Database phenotype annotations

Genes whose perturbation gives this phenotype (146):
- ANY1 (Any1p): null, homozygous diploid, systematic mutation set PMID:24360837
- APL2 (Apl2p): null, homozygous diploid, systematic mutation set PMID:24360837
- APL4 (AP-1 complex subunit gamma): null, homozygous diploid, systematic mutation set PMID:24360837
- APL5 (Apl5p): null, homozygous diploid, systematic mutation set PMID:24360837
- APL6 (AP-3 complex subunit beta): null, homozygous diploid, systematic mutation set PMID:24360837
- APM1 (Apm1p): null, homozygous diploid, systematic mutation set PMID:24360837
- APM2 (Apm2p): null, homozygous diploid, systematic mutation set PMID:24360837
- APM3 (Apm3p): null, homozygous diploid, systematic mutation set PMID:24360837
- APS1 (Aps1p): null, homozygous diploid, systematic mutation set PMID:24360837
- APS3 (Aps3p): null, homozygous diploid, systematic mutation set PMID:24360837
- ARF1 (Arf family GTPase ARF1): null, homozygous diploid, systematic mutation set PMID:24360837
- ARL1 (Arf family GTPase ARL1): null, homozygous diploid, systematic mutation set PMID:24360837
- ARL3 (Arf family GTPase ARL3): null, homozygous diploid, systematic mutation set PMID:24360837
- AYR1 (acylglycerone-phosphate reductase): null, heterozygous diploid, systematic mutation set PMID:24360837
- BTS1 (farnesyltranstransferase): null, homozygous diploid, systematic mutation set PMID:24360837
- CAP1 (Cap1p): null, homozygous diploid, systematic mutation set PMID:24360837
- CCZ1 (Ccz1p): null, homozygous diploid, systematic mutation set PMID:24360837
- CDC73 (Cdc73p): null, heterozygous diploid, systematic mutation set PMID:24360837
- CKA2 (casein kinase 2 catalytic subunit CKA2): null, homozygous diploid, systematic mutation set PMID:24360837
- CNB1 (calcineurin regulatory subunit B): null, homozygous diploid, systematic mutation set PMID:24360837
- CNE1 (calnexin): null, homozygous diploid, systematic mutation set PMID:24360837
- COG5 (Golgi transport complex subunit COG5): null, homozygous diploid, systematic mutation set PMID:24360837
- DCR2 (phosphoprotein phosphatase): null, homozygous diploid, systematic mutation set PMID:24360837
- DFG16 (Dfg16p): null, homozygous diploid, systematic mutation set PMID:24360837
- DFG5 (putative mannan endo-1,6-alpha-mannosidase): null, homozygous diploid, systematic mutation set PMID:24360837
- ELO2 (fatty acid elongase ELO2): null, homozygous diploid, systematic mutation set PMID:24360837
- ENT3 (Ent3p): null, homozygous diploid, systematic mutation set PMID:24360837
- ENT5 (Ent5p): null, homozygous diploid, systematic mutation set PMID:24360837
- ERD1 (Erd1p): null, homozygous diploid, systematic mutation set PMID:24360837
- EXG1 (glucan 1,3-beta-glucosidase): null, heterozygous diploid, systematic mutation set PMID:24360837
- GAL11 (Gal11p): null, heterozygous diploid, systematic mutation set PMID:24360837
- GCD10 (tRNA 1-methyladenosine methyltransferase subunit GCD10): null, heterozygous diploid, systematic mutation set PMID:24360837
- GCS1 (GTPase-activating protein GCS1): null, homozygous diploid, systematic mutation set PMID:24360837
- GDA1 (guanosine diphosphatase): null, homozygous diploid, systematic mutation set PMID:24360837
- GGA2 (phosphatidylinositol 4-phosphate-binding protein): null, homozygous diploid, systematic mutation set PMID:24360837
- GPB2 (Gpb2p): null, heterozygous diploid, systematic mutation set PMID:24360837
- HEM12 (uroporphyrinogen decarboxylase HEM12): null, heterozygous diploid, systematic mutation set PMID:24360837
- HUR1 (Hur1p): null, homozygous diploid, systematic mutation set PMID:24360837
- IMH1 (Imh1p): null, homozygous diploid, systematic mutation set PMID:24360837
- INP53 (phosphatidylinositol-3-/phosphoinositide 5-phosphatase INP53): null, homozygous diploid, systematic mutation set PMID:24360837
- IOC2 (Ioc2p): null, homozygous diploid, systematic mutation set PMID:24360837
- IPT1 (inositolphosphotransferase): null, heterozygous diploid, systematic mutation set PMID:24360837; null, homozygous diploid, systematic mutation set PMID:24360837
- IRS4 (Irs4p): null, homozygous diploid, systematic mutation set PMID:24360837
- ISW1 (chromatin-remodeling ATPase ISW1): null, homozygous diploid, systematic mutation set PMID:24360837
- KAP123 (karyopherin KAP123): null, heterozygous diploid, systematic mutation set PMID:24360837
- KES1 (oxysterol-binding protein KES1): null, homozygous diploid, systematic mutation set PMID:24360837
- LAA1 (AP-1 complex accessory protein LAA1): null, homozygous diploid, systematic mutation set PMID:24360837
- LAF1 (Laf1p): null, heterozygous diploid, systematic mutation set PMID:24360837; null, homozygous diploid, systematic mutation set PMID:24360837
- LAM1 (Lam1p): null, homozygous diploid, systematic mutation set PMID:24360837
- LCB3 (sphinganine kinase LCB3): null, homozygous diploid, systematic mutation set PMID:24360837
- LCL1 (Lcl1p): null, homozygous diploid, systematic mutation set PMID:24360837
- MAK10 (Mak10p): null, homozygous diploid, systematic mutation set PMID:24360837
- MAK3 (peptide alpha-N-acetyltransferase MAK3): null, homozygous diploid, systematic mutation set PMID:24360837
- MDJ1 (Mdj1p): null, heterozygous diploid, systematic mutation set PMID:24360837
- MIA40 (Mia40p): null, heterozygous diploid, systematic mutation set PMID:24360837
- MIL1 (Mil1p): null, homozygous diploid, systematic mutation set PMID:24360837
- MLH1 (mismatch repair ATPase MLH1): null, heterozygous diploid, systematic mutation set PMID:24360837
- MME1 (Mme1p): null, heterozygous diploid, systematic mutation set PMID:24360837
- MMS22 (Mms22p): null, heterozygous diploid, systematic mutation set PMID:24360837
- MON1 (guanine nucleotide exchange factor MON1): null, homozygous diploid, systematic mutation set PMID:24360837
- MON2 (Mon2p): null, homozygous diploid, systematic mutation set PMID:24360837
- MRPL15 (mitochondrial 54S ribosomal protein mL57 MRPL15): null, heterozygous diploid, systematic mutation set PMID:24360837
- MRPL19 (mitochondrial 54S ribosomal protein uL11m MRPL19): null, heterozygous diploid, systematic mutation set PMID:24360837
- MRX6 (Mrx6p): null, homozygous diploid, systematic mutation set PMID:24360837
- MVP1 (Mvp1p): null, homozygous diploid, systematic mutation set PMID:24360837
- NHP6A (high-mobility group nucleosome-binding protein): null, heterozygous diploid, systematic mutation set PMID:24360837
- NPR2 (nitrogen permease regulating protein NPR2): null, homozygous diploid, systematic mutation set PMID:24360837
- NPR3 (Npr3p): null, homozygous diploid, systematic mutation set PMID:24360837
- OSH3 (oxysterol-binding protein related protein OSH3): null, homozygous diploid, systematic mutation set PMID:24360837
- PAF1 (Paf1p): null, heterozygous diploid, systematic mutation set PMID:24360837
- PEP12 (SNAP receptor PEP12): null, homozygous diploid, systematic mutation set PMID:24360837
- PEP8 (retromer subunit PEP8): null, homozygous diploid, systematic mutation set PMID:24360837
- PHO80 (Pho80p): null, homozygous diploid, systematic mutation set PMID:24360837
- PHO90 (SPX domain-containing inorganic phosphate transporter): null, homozygous diploid, systematic mutation set PMID:24360837
- PTC6 (type 2C protein phosphatase PTC6): null, heterozygous diploid, systematic mutation set PMID:24360837
- PTM1 (Ptm1p): null, homozygous diploid, systematic mutation set PMID:24360837
- RBL2 (Rbl2p): null, homozygous diploid, systematic mutation set PMID:24360837
- RCE1 (CAAX prenyl protease): null, homozygous diploid, systematic mutation set PMID:24360837
- RIM101 (alkaline-responsive transcriptional regulator RIM101): null, homozygous diploid, systematic mutation set PMID:24360837
- RIM13 (Rim13p): null, homozygous diploid, systematic mutation set PMID:24360837
- RIM20 (Rim20p): null, homozygous diploid, systematic mutation set PMID:24360837
- RIM21 (Rim21p): null, homozygous diploid, systematic mutation set PMID:24360837
- RIM8 (Rim8p): null, homozygous diploid, systematic mutation set PMID:24360837
- RIP1 (ubiquinol--cytochrome-c reductase catalytic subunit RIP1): null, heterozygous diploid, systematic mutation set PMID:24360837
- ROT2 (glucan 1,3-alpha-glucosidase ROT2): null, homozygous diploid, systematic mutation set PMID:24360837
- RPD3 (histone deacetylase RPD3): null, heterozygous diploid, systematic mutation set PMID:24360837
- RPM2 (ribonuclease P): null, heterozygous diploid, systematic mutation set PMID:24360837
- SAC7 (GTPase-activating protein SAC7): null, homozygous diploid, systematic mutation set PMID:24360837
- SDS3 (Sds3p): null, heterozygous diploid, systematic mutation set PMID:24360837
- SET6 (Set6p): null, heterozygous diploid, systematic mutation set PMID:24360837
- SIP3 (Sip3p): null, homozygous diploid, systematic mutation set PMID:24360837
- SKN1 (beta-glucan synthesis-associated protein SKN1): null, homozygous diploid, systematic mutation set PMID:24360837
- SMF1 (divalent metal ion transporter SMF1): null, homozygous diploid, systematic mutation set PMID:24360837
- SNF8 (ESCRT-II subunit protein SNF8): null, homozygous diploid, systematic mutation set PMID:24360837
- SNX3 (Snx3p): null, homozygous diploid, systematic mutation set PMID:24360837
- STP22 (ubiquitin-binding ESCRT-I subunit protein STP22): null, homozygous diploid, systematic mutation set PMID:24360837
- SUR1 (mannosylinositol phosphorylceramide synthase catalytic subunit SUR1): null, heterozygous diploid, systematic mutation set PMID:24360837; null, homozygous diploid, systematic mutation set PMID:24360837
- SUR2 (sphingosine hydroxylase): null, homozygous diploid, systematic mutation set PMID:24360837
- SVF1 (Svf1p): null, homozygous diploid, systematic mutation set PMID:24360837
- SWA2 (auxilin-like protein SWA2): null, homozygous diploid, systematic mutation set PMID:24360837
- SYS1 (Sys1p): null, homozygous diploid, systematic mutation set PMID:24360837
- TCA17 (Tca17p): null, homozygous diploid, systematic mutation set PMID:24360837
- TLG2 (t-SNARE syntaxin TLG2): null, homozygous diploid, systematic mutation set PMID:24360837
- TPO5 (Tpo5p): null, homozygous diploid, systematic mutation set PMID:24360837
- TRS33 (Trs33p): null, homozygous diploid, systematic mutation set PMID:24360837
- TRS65 (Trs65p): null, homozygous diploid, systematic mutation set PMID:24360837
- TRS85 (Trs85p): null, homozygous diploid, systematic mutation set PMID:24360837
- UME1 (Ume1p): null, heterozygous diploid, systematic mutation set PMID:24360837
- VAM10 (Vam10p): null, homozygous diploid, systematic mutation set PMID:24360837
- VAM3 (SNAP receptor VAM3): null, homozygous diploid, systematic mutation set PMID:24360837
- VAM6 (Vam6p): null, homozygous diploid, systematic mutation set PMID:24360837
- VAM7 (Vam7p): null, homozygous diploid, systematic mutation set PMID:24360837
- VAN1 (Van1p): null, homozygous diploid, systematic mutation set PMID:24360837
- VHC1 (Vhc1p): null, homozygous diploid, systematic mutation set PMID:24360837
- VPS17 (retromer subunit VPS17): null, homozygous diploid, systematic mutation set PMID:24360837
- VPS21 (Rab family GTPase VPS21): null, homozygous diploid, systematic mutation set PMID:24360837
- VPS27 (ESCRT-0 subunit protein VPS27): null, homozygous diploid, systematic mutation set PMID:24360837
- VPS28 (ESCRT-I subunit protein VPS28): null, homozygous diploid, systematic mutation set PMID:24360837
- VPS29 (retromer subunit VPS29): null, homozygous diploid, systematic mutation set PMID:24360837
- VPS3 (CORVET complex subunit VPS3): null, homozygous diploid, systematic mutation set PMID:24360837
- VPS30 (beclin 1): null, homozygous diploid, systematic mutation set PMID:24360837
- VPS35 (retromer subunit VPS35): null, homozygous diploid, systematic mutation set PMID:24360837
- VPS36 (ESCRT-II subunit protein VPS36): null, homozygous diploid, systematic mutation set PMID:24360837
- VPS38 (Vps38p): null, homozygous diploid, systematic mutation set PMID:24360837
- VPS41 (Vps41p): null, homozygous diploid, systematic mutation set PMID:24360837
- VPS5 (sorting nexin 1): null, homozygous diploid, systematic mutation set PMID:24360837
- VPS501 (sorting nexin family protein): null, heterozygous diploid, systematic mutation set PMID:24360837
- VPS51 (Vps51p): null, homozygous diploid, systematic mutation set PMID:24360837
- VPS74 (Vps74p): null, homozygous diploid, systematic mutation set PMID:24360837
- VPS8 (CORVET complex membrane-binding subunit VPS8): null, homozygous diploid, systematic mutation set PMID:24360837
- VPS9 (guanine nucleotide exchange factor VPS9): null, homozygous diploid, systematic mutation set PMID:24360837
- YAL056C-A: null, homozygous diploid, systematic mutation set PMID:24360837
- YCK3 (casein kinase YCK3): null, homozygous diploid, systematic mutation set PMID:24360837
- YGR122W (uncharacterized protein): null, homozygous diploid, systematic mutation set PMID:24360837
- YJL135W: null, homozygous diploid, systematic mutation set PMID:24360837
- YKL136W: null, homozygous diploid, systematic mutation set PMID:24360837
- YLF2 (Ylf2p): null, heterozygous diploid, systematic mutation set PMID:24360837
- YLR169W: null, homozygous diploid, systematic mutation set PMID:24360837
- YLR171W: null, homozygous diploid, systematic mutation set PMID:24360837
- YME1 (i-AAA protease YME1): null, heterozygous diploid, systematic mutation set PMID:24360837
- YNL184C (uncharacterized protein): null, heterozygous diploid, systematic mutation set PMID:24360837
- YOR1 (ATP-binding cassette transporter YOR1): null, heterozygous diploid, systematic mutation set PMID:24360837
- YPL182C: null, heterozygous diploid, systematic mutation set PMID:24360837
- YPR050C: null, homozygous diploid, systematic mutation set PMID:24360837
- YPT7 (Rab family GTPase YPT7): null, homozygous diploid, systematic mutation set PMID:24360837
- YSP2 (Ysp2p): null, homozygous diploid, systematic mutation set PMID:24360837

Phenotype: resistance to chemicals: decreased (alborixin)
Parent terms: is a resistance to chemicals: decreased
